Organism: Homo sapiens
Source: Harmonizome dataset NURSA Protein Complexes
Set type: protein complex
Association: protein-protein complex associations by identification of protein in complex recovered using IP-MS
Measurement: protein complex by immuno-precipitation followed by mass spectrometry

Genes (154):
ACACA, ACTB, ADAMTS2, AKR1A1, ALDOB, ASB3, BRD8, CALCOCO1, CAPZA1, CAPZB, CCAR1, CCAR2, CCDC6, CCDC88C, CD2AP, CELSR1, CHD4, CLCF1, CSTA, CTNND1, CTSD, CYP2E1, DARS1, DCD, DDB1,
DDX5, DIAPH2, DNAH6, DNAJC15, DSG1, DSP, DZIP1L, EEF1A1, EFCAB9, EIF2S1, EPRS1, FHL3, FKBP15, GAPDH, GATAD2A, GOT2, GSTP1, GTF2I, H2AC20, H2AZ2, H2BC3, HDAC1, HEATR3, HNRNPK, HNRNPU,
HRNR, HSCB, HSP90AB1, HSPA1A, HSPA5, HSPA6, HSPA8, HSPA9, HSPB1, HSPD1, IARS1, INTS1, INTS13, INTS14, INTS4, INTS5, INTS7, KDM1A, KLHL38, LARS1, LMNA, LYZ, MACROH2A1, MAD1L1, MARS1,
MATR3, MRE11, MTA2, MYH9, NONO, NPM1, NUMA1, OBSCN, PARP1, PCBP1, PCBP2, PCMT1, PCMTD1, PUF60, RAB3GAP1, RAB5A, RAD50, RARS1, RBBP7, RFC3, RFC4, RPL22L1, RPL7, RPL8, RPS15,
RPS18, RPS3, RPS4X, RUVBL1, RUVBL2, S100A7, S100A9, SERPINA12, SETMAR, SF3B3, SH3KBP1, SHROOM3, SPAG9, SPICE1, SYNCRIP, TARBP1, TARDBP, TBC1D10C, TBR1, THOC1, THOC2, THOC3, THOC5, THOC6, TOP2A,
TRA2A, TRIM21, TRIM25, TSPYL1, TSPYL2, TUBA1C, TUBA4A, TUBB, TUBB3, TUBB4B, TUBG1, TXLNA, UBQLN1, USP9X, VIM, VTA1, WASHC2A, WASHC3, WASHC5, WDR5, WDR62, ZBTB33, ZBTB44, ZEB1, ZFHX3,
ZMYND8, ZNF592, ZNF639, ZNF687

Gene list: ZMYND8-D23 (ZMYND8)
